Organism: Homo sapiens
Source: ChEA3 tissue library, lymphatic
Content: genes co-expressed with the factor in samples of this tissue

Co-expressed genes (300):
ANTXRLP1, ACSM5P1, MED28P7, SFTA3, RP11-794P6.2, RP11-100G15.10, CXorf49, CXorf49B, TRBV27, SPINK7, RP11-402P6.9, AGAP13P, MS4A15, TRAJ53, RP11-403F21.4, TRAJ54, IGHVII-44-2, RP11-645C24.4, AC090958.5, RP11-294C11.3, AC243587.1, HMGN2P5, TRBV11-1, OR7E106P, KLF17P2,
FAM25A, RPL29P23, RP11-402P6.13, TRBV11-3, RP11-157F24.1, RP3-370M22.8, AC092573.2, TG, PRSS3P3, CALML3, OR10G2, LDC1P, AC007389.1, ANKFN1, ENPP7P3, TRAV8-3, MCRIP2P1, RP11-613H2.1, OR10R2, LGALS17A, MUC22, RP11-466F5.6, ANKRD62P1, TRAV8-5, BLID,
CLCA4, ANTXRL, OR10R3P, RP11-551L14.8, GJB4, AC131097.4, MAZ, UBE2Q2P11, NFATC3, LAT, CCL27, OR1R1, RP11-248C1.3, TRDJ2, BCORP1, ENPP7P14, RP11-451G4.2, RP11-404O13.4, HMGN2P28, FGF10, PPP2R2D, LMO7, OR5E1P, RP11-1396O13.1, KRTAP5-11,
RP5-875O13.6, RNASE7, FAM86HP, RP11-192I24.1, RHOXF1P1, LMO7DN, RP11-69A21.2, CTD-2104P17.1, LIAT1, OVOL1, IDSP1, ADIPOQ, FAM238B, LY6L, RP11-1221G12.2, ANXA8L1, RP6-24A23.6, RP13-16H11.9, RP11-204M4.2, RP11-301M17.1, OR3A3, PGAM2, RP11-508N22.9, RP11-643G16.4, FAM86FP,
IGHV3-35, FAM25BP, AL450992.6, ZNF512, ADAM6, RP11-15B24.3, AC003958.1, KRT41P, CDX1, ZNF337, RP11-119F19.4, PADI6, AC007228.8, PRIM2, LRRC77P, RP11-81A22.5, H1-12P, RP11-274B21.12, HCG9P5, RP11-986G18.3, OFD1P6Y, ENPP7P7, BMP8A, SPDYE18, KIZ,
CA3, MYH7, DEFA10P, CCDC33, TTC36, RP5-1065J22.4, DEFT1P2, ANKRD20A7P, RP11-141C7.5, C20orf204, GREP1, ANOS2P, ATP6AP1L, MAPK15, IGLL1, RP4-533D7.3, AC092835.2, SSUH2, TRAJ42, CHFR, ENPP7P2, CPHL1P, RP11-206L10.8, SUZ12P1, NLRP3P1,
RIOX1, RP11-392E22.9, PRSS3, WEE2, AC007365.4, RPL7P42, RP11-157L3.6, GPR61, ERLEC1P1, CCDC179, ZNF839, OR2A4, PAX9, DUXAP6, AP002884.2, CTC-281F24.5, LCT, RPSAP41, GAS2L1P2, PTH, VENTXP6, HMGN2P36, CYP4F35P, LY6D, KCNE5,
PTP4A1P6, XXBAC-B33L19.15, STARD5, FGF11, KIF28P, HMGB3P20, RP11-475I24.9, SPDYE15, CHST4, MLLT11, AC006116.20, PAGE2B, CYP4F32P, HAUS5, TEX21P, FOXE1, FAM238A, WASHC2FP, AC005042.3, RP11-346J10.2, AP000304.12, KRT13, STPG4, RP11-885B4.2, CFAP99,
CT62, GUSBP8, SVIL2P, TDH, ENPP7P1, ZNF718, MIPEPP3, RP11-15H20.8, VIPR2, FIGNL2, OR7E126P, RP11-106M3.2, AC130709.1, MKRN3, RP1-302G2.5, CEP164P1, PGBD4P3, CDIPTOSP, BRWD1P2, TRPM5, RP11-89K11.1, GKN3P, CTD-2313N18.7, RP11-815J4.6, BMS1P2,
CHMP4A, RP11-193F5.4, DNAJB13, NCBP2L, ENPP7P4, RP13-726E6.2, ANKRD18A, HLA-J, MYOM3, C1QTNF3-AMACR, AGAP7P, ZNF550, TRIM26BP, RP11-303G3.6, FUT4, IRX1, CCDC183, CTD-2547E10.6, HMGN2P30, RP11-96L14.8, DEFB109B, CROCCP2, RP3-465N24.5, RP11-252A24.2, CTD-2545G14.7,
TUBA1B, RPL23AP2, SPTLC1P1, TMEM265, TSGA10IP, NEURL4, IQSEC3, RNASE11, OR52V1P, HEATR4, MRPS31P4, SAPCD1, FADD, TMEM139, ZNF154, MRPS31P5, RP1-172N19.1, AC068279.3, ECEL1P2, RP11-128B16.5, IL36RN, CTB-161M19.2, RGPD3, GLUD1P6, RP11-100G15.12,
SHQ1, C1QTNF9, SLC71A3P, RP11-392E22.5, RP11-123K3.4, PARGP1, RP1-274L7.4, THTPA, RP11-12A20.11, ADPRHL1, CASP8AP2, ZNRF1, AC002519.6, RP11-218E15.1, FAM236A, ZNF969P, ZNF596, CTC-457E21.10, UBE2Q2P2, NBPF5P, TMEM61, RP11-401E9.3, TRGV2, OR1D3P, MYCN

Transcription factor: NKX2-1 (NK2 homeobox 1)
